Gene list: sphingomyelin metabolic process
Species: Homo sapiens
Database: Harmonizome dataset GO Biological Process Annotations 2023
Description: The chemical reactions and pathways involving sphingomyelin, N-acyl-4-sphingenyl-1-O-phosphorylcholine, any of a class of phospholipids in which the amino group of sphingosine is in amide linkage with one of several fatty acids, while the terminal hydroxyl group of sphingosine is esterified to phosphorylcholine. (Gene Ontology, GO_0006684)
Link: http://amigo.geneontology.org/amigo/term/GO_0006684
Set type: biological process
Association: gene-biological process associations from curated gene annotations
Measurement: association by literature curation

Genes (13):
SMPD4, SMPDL3A, SGMS1, SAMD8, ABCA2, VAPA, SGMS2, SMPD1, SMPD2, SMPD3, ABCA8, ENPP7, OSBP
